Organism: Mus musculus
Source: Gene Ontology annotations
Aspect: biological process
Evidence codes: IEA electronic annotation; IMP mutant phenotype; ISO sequence orthology

Genes annotated directly (5):
- Acvr2b (activin receptor IIB): involved in, IMP (happens during retina vasculature development in camera-type eye) PMID:19903896
- Acvrl1 (activin A receptor, type II-like 1): involved in, IMP (happens during retina vasculature development in camera-type eye) PMID:19903896
- Aplnr (apelin receptor): involved in, IMP (occurs in anterior cardinal vein) PMID:23603510
- Bmpr2 (bone morphogenetic protein receptor type 2): involved in, IMP (happens during retina vasculature development in camera-type eye) PMID:19903896
- Foxf1 (forkhead box F1): involved in, IEA; ISO

Further genes annotated to more specific terms (15):
Ccbe1, Ccm2, Chrd, Efnb2, Eng, Ephb4, Heg1, Nkx2-5, Notch1, Notch4, Pitx2, Prox1, Sema3c, Tbx20, Vegfa

GO term: venous blood vessel development
The progression of the venous blood vessel over time from its initial formation to the mature structure. Venous blood vessels carry blood back to the heart after the capillary bed.
Identifier: GO:0060841
Parent terms: is a blood vessel development
Child terms with annotated genes: pulmonary myocardium development (3); venous blood vessel morphogenesis (13)
